Organism: Rattus norvegicus
Source: miEAA, miRBase Seed family mature

microRNAs (1):
rno-miR-204-3p

microRNA set: CUGGGAA
